# L-pipecolate oxidase activity

Organism: Xenopus tropicalis
Source: Gene Ontology annotations
Aspect: molecular function
Evidence codes: IBA biological aspect of ancestor; IEA electronic annotation

Catalysis of the reaction: L-pipecolate + O2 = 2,3,4,5-tetrahydropyridine-2-carboxylate + H2O2 + H+. Delta1-piperideine-6-carboxylate is also known as 2,3,4,5-tetrahydropyridine-2-carboxylate.

Genes annotated directly (1):
- pipox (pipecolic acid oxidase): enables, IEA; IBA

Identifier: GO:0050031
Parent terms: is a oxidoreductase activity, acting on the CH-NH group of donors, oxygen as acceptor
